Organism: Arabidopsis thaliana
Source: Gene Ontology annotations
Aspect: biological process
Evidence codes: IBA biological aspect of ancestor; IDA direct assay; IEA electronic annotation

Genes annotated directly (5):
- AT5G41800: involved in, IDA PMID:39058302; IBA
- CAT6: involved in, IDA PMID:17052324
- CAT8: involved in, IDA PMID:20111724
- PUMP1 (plant uncoupling mitochondrial protein 1): acts upstream of or within, IDA PMID:29371401
- UCP2 (uncoupling protein 2): acts upstream of or within, IDA PMID:29371401

Genes annotated directly: involved in, IEA (9):
OEP16-1 CAT7 CAT9 UMAMIT30 AT5G19500 ATOEP16-2 CAT3 AT2G33260 CAT2

Genes annotated directly: involved in, IBA (45):
- AAP1
- AAP2
- AAP3
- AAP4
- AAP5
- AAP6
- AAP7
- AAP8
- ANT1 (aromatic and neutral transporter 1)
- AT1G08230
- AT1G25530
- AT1G47670
- AT1G48640
- AT1G61270
- AT1G67640
- AT1G71680
- AT1G80510
- AT2G39130
- AT2G40420
- AT2G41190
- AT2G42005
- AT3G01760
- AT3G09330
- AT3G09340
- AT3G28960
- AT3G30390
- AT3G54830
- AT3G56200
- AT4G38250
- AT5G02170
- AT5G02180
- AT5G15240
- AT5G16740
- AT5G38820
- AT5G65990
- AUX1
- LAX1 (uncharacterized protein)
- LAX2 (uncharacterized protein)
- LAX3 (uncharacterized protein)
- LHT1 (lysine histidine transporter 1)
- LHT2 (lysine histidine transporter 2)
- LHT7 (LYS/HIS transporter 7)
- PROT1 (proline transporter 1)
- PROT2 (proline transporter 2)
- ProT3 (proline transporter 3)

Further genes annotated to more specific terms (16):
- MBAC1 (Mitochondrial substrate carrier family protein)
- AAT1
- UMAMIT44 (nodulin MtN21 /EamA-like transporter family protein)
- AT4G20100 (PQ-loop repeat family protein / transmembrane family protein)
- DiT2.2 (dicarboxylate transporter 2.2)
- DIT2.1 (dicarboxylate transport 2.1)
- RER1 (reticulata-related 1)
- CAT4
- LCD1 (reticulata-like protein, putative (DUF3411))
- BOU (Mitochondrial substrate carrier family protein)
- BAT1
- BAC2 (Mitochondrial substrate carrier family protein)
- AT5G40670 (PQ-loop repeat family protein / transmembrane family protein)
- CAT5
- SIAR1 (nodulin MtN21 /EamA-like transporter family protein)
- UMAMIT14 (nodulin MtN21 /EamA-like transporter family protein)

GO term: amino acid transmembrane transport
The process in which an amino acid is transported across a membrane.
Identifier: GO:0003333
Synonyms: amino acid membrane transport
Parent terms: is a amino acid transport; is a transmembrane transport
Child terms with annotated genes: aspartate transmembrane transport (2); amino acid export across plasma membrane (1); amino acid transmembrane export from vacuole (1); vacuolar amino acid transmembrane transport (1); proline transmembrane transport (4); amino acid import across plasma membrane (6); L-alpha-amino acid transmembrane transport (28); basic amino acid transmembrane transport (6)
